# Abnormal Mitral Valve Morphology MP:0000286

Organism: Mus musculus
Source: Enrichr library MGI Mammalian Phenotype Level 4 2024
Set type: genes associated with a phenotype
Resource: http://www.informatics.jax.org/

Genes (17):
Adam19, Ccn1, Cybb, Dchs1, Dnah11, Dzip1, Hey2, Idua, Kdm1a, Megf8, Ntrk3, Pdlim7, Pierce1, Tns1, Rxra, Sh3pxd2b, Tll1
